asparagine-tRNA ligase activity
Mus musculus, Gene Ontology annotations

Catalysis of the reaction: L-asparagine + ATP + tRNA(Asn) = AMP + Asn-tRNA(Asn) + diphosphate + 2 H+.

Identifier: GO:0004816
Synonyms: asparaginyl-tRNA synthetase activity
Parent terms: is a aminoacyl-tRNA ligase activity
Aspect: molecular function
Evidence codes: IBA biological aspect of ancestor; IEA electronic annotation; ISO sequence orthology; ISS sequence or structural similarity

Genes annotated directly (2):
- Nars1 (asparaginyl-tRNA synthetase 1): enables, IEA; ISS; IBA; ISO
- Nars2 (asparaginyl-tRNA synthetase 2 (mitochondrial)(putative)): enables, IEA; ISS; IBA; ISO
